ZNF624 (zinc finger protein 624)
Homo sapiens, ChEA3 tissue library, lymphatic

Content: genes co-expressed with the factor in samples of this tissue

Co-expressed genes (300):
KIF3A, GAPVD1, ZNF518B, AVL9, RP11-453N18.1, PIGHP1, GDPD1, IMPG2, RIT1, HTN1, ERN2, ZBTB6, TMEM213, CTR9, RP1-76C18.1, ARB2A, RP11-175P13.3, C1orf167, VN1R2, BTBD7, EFCAB3, SYN3, FBXW11, ELP4, EPM2A,
KIAA0753, ATP8A2P2, SLC36A4, TMEM169, ZMYM1, PGPEP1L, ZNF716, RNF111, RP11-177C12.1, ZNF197, RPL5P4, COL9A1, RP11-290L1.4, TAGLN2P1, CCDC74BP1, TCEA1P4, HRH4, PLEKHA3P1, SPAST, ZSCAN22, KIF16B, ZNF543, ZNF563, RPL7P32, ZNF611,
PIGF, FAABTP, MTCO1P2, ERVFRD-3, RP11-104G3.7, PRELID3A, ZNF280C, RAB1C, ZNF552, RELCH, MSS51, RLIMP2, COG5, STRN, WIZP1, RP11-39C10.1, RP11-488C13.1, G6PC2, RP4-778K6.1, MTND5P24, KRT8P48, RO60, AC005488.11, LPGAT1, HNRNPA3P4,
XXBAC-BPG541D20.6, AGO4, MTNAP1, RP11-438L7.3, XXBAC-BCX360G3.2, XXBAC-BPG554J19.2, MXRA5Y, BRD7P4, AGBL3, CCNJ, TRIM68, NUS1P1, SYS1-DBNDD2, GSTCD, CYP4F22, TYW1B, AC007229.3, CDSN, SBNO1, GS1-124K5.12, ZNF699, RPL23AP7, EFCAB6, TPMTP1, SIX3,
LIPN, ZNF549, NIFKP4, LCLAT1, RP11-93O17.2, CEP68, MCEMP1, ZBTB3, NXNL2, OR7D2, MTRNR2L13, AC006014.8, INSYN2A, ZNF451, NAA15, TMEM184C, DIS3, TCP11L2, CERT1, AC069368.3, NPM1P33, GPR157, CYSLTR2, DSTYK, GALNT17,
MDGA1, ZNF227, ZNF606, SDE2, SLC49A4, PLPPR3, CEP295, LCN15, CH17-64J14.4, MFAP1, UNC80, KREMEN1, ASB18, MIEF2, DNAJC13, ANKRD34A, WDR20, CTDSPL2, SPAG1, RSPH4A, RLIM, NDRG3, IRAK1BP1, GPATCH2, DOK7,
SLC35A5, SNX13, ESYT3, TESMIN, NPAS3, FFAR2, TEX10, PANK3, RNASEL, PIKFYVE, ATP13A3, DPP8, SNRNP48, RP11-680G24.4, ZNF627, PMS2P7, GPR141, POFUT4, ZNF155, ZBTB41, SMIM1, PWWP2A, RASGRP4, ZNF470, SLC26A8,
NSUN3, DIABLO, SCLT1, PAPOLG, PDCL, MBTPS2, DNAH7, RP11-176H8.1, MRPL37P1, LMTK2, CAMK1D, LATS1, KCTD18, CWF19L2, UBXN2B, ZNF286A, FOXF2, RP11-648O15.1, CTD-2006C1.13, ZNF850, TTC21B, TMEM64, KATNAL1, AREL1, GAS2,
TSGA10, ZNF2, IGLV1-36, SMYD4, DOCK8-AS1, PSTK, ZNF876P, BBS10, ZNF658B, MSMP, LLNLF-173C4.1, ZNF445, MPP4, TBCCD1, DORIP1, PSEN1, BRWD3, MTF1, CCDC30, ZNF652, MTOR, RAB3D, TRAF6, PBX3, LMBRD2,
AKAP9, RBAK, RNF20, OR5AK4P, NEK4, SCRN3, CLN8, NT5C2, SLC30A6, IBA57, CTD-2207L17.1, SETX, NIPBL, ZBTB39, PHF21A, STAM2, TMC7, CEP192, VIRMA, HNRNPA1P68, USP32, FRYL, INTS2, MAP3K2, TMED7-TICAM2,
FOXK1, KLHL2P1, MSANTD4, AQR, RP11-124D2.7, CHD9, NBAS, ZNF426, ACBD7, MAVS, NOA1, STAG3L1, GPBP1L1, KLHL11, ZNF721, HOXD4, POU2F1, RP11-393I2.2, KDM7A, TMEM212, BBIP1, ZNF484, CBX5, ABHD12B, SNIP1,
ASPDH, FBXL4, NIPAL3, BBS1, PRSS27, AGPAT5, AFG2A, ZNF292, RBM41, ZNF92, XXYLT1, TM2D2, PDSS2, TCP11L1, ZNF738, URAHP, RASSF2, SPECC1L-ADORA2A, TMEM11, RP11-124L9.6, ZFP69B, H2AC7, PDIA3P1, ZNF180, APC
